Organism: Homo sapiens
Source: Comparative Toxicogenomics Database

Marker or mechanism genes (10):
- APP (amyloid beta precursor protein): PMID 25288670
- BIN1 (bridging integrator 1): PMID 30503753
- CACNA1C (calcium voltage-gated channel subunit alpha1 C): PMID 28696432
- CLU (clusterin): PMID 30503753
- CR1 (complement C3b/C4b receptor 1 (Knops blood group)): PMID 30503753
- MIR140 (microRNA 140): PMID 32062618
- NECTIN2 (nectin cell adhesion molecule 2): PMID 30503753
- PICALM (phosphatidylinositol binding clathrin assembly protein): PMID 30503753
- SORL1 (sortilin related receptor 1): PMID 30503753
- TAFA2 (TAFA chemokine like family member 2): PMID 29339520

Disease: Cognitive Dysfunction
Identifier: MESH:D060825
